# stimulatory C-type lectin receptor signaling pathway

Organism: Mus musculus
Source: Gene Ontology annotations
Aspect: biological process
Evidence codes: IBA biological aspect of ancestor; IDA direct assay; IEA electronic annotation; IMP mutant phenotype; ISO sequence orthology; ISS sequence or structural similarity

The series of molecular signals initiated by the binding of C-type lectin to its receptor on the surface of a target cell, and resulting in cellular activation.

Genes annotated directly (10):
- Clec4n (C-type lectin domain family 4, member n): involved in, IMP (occurs in macrophage; part of response to yeast) PMID:22041900
- Clec7a (C-type lectin domain family 7, member a): involved in, IDA (occurs in dendritic cell; part of response to yeast; part of antifungal innate immune response) PMID:19136564
- Klrd1 (killer cell lectin-like receptor, subfamily D, member 1): involved in, ISS; IBA; IEA; ISO
- Klre1 (killer cell lectin-like receptor family E member 1): acts upstream of or within, IDA (occurs in natural killer cell) PMID:14707119 | involved in, IBA
- Klri1 (killer cell lectin-like receptor family I member 1): involved in, IBA
- Klri2 (killer cell lectin-like receptor family I member 2): involved in, IBA
- Klrk1 (killer cell lectin-like receptor subfamily K, member 1): acts upstream of or within, IMP PMID:12645935
- Plcg2 (phospholipase C, gamma 2): involved in, IMP (occurs in dendritic cell; part of response to yeast; part of antifungal innate immune response) PMID:19136564; IMP (occurs in macrophage; part of response to yeast; part of antifungal innate immune response) PMID:22041900
- Syk (spleen tyrosine kinase): involved in, IMP (occurs in dendritic cell; part of innate immune response) PMID:19136564
- Tyrobp (TYRO protein tyrosine kinase binding protein): involved in, ISS; IEA; ISO

Identifier: GO:0002223
Synonyms: stimulatory C-type lectin receptor signalling pathway
Parent terms: is a innate immune response activating cell surface receptor signaling pathway; is a cellular response to lectin
